Disease: orofacial clefting-cardiac anomalies-facial dysmorphism syndrome
Species: Homo sapiens
Database: GenCC gene-disease validity submissions
Identifier: MONDO:0971064

Genes (1):
- AMOTL1 (angiomotin like 1): moderate (autosomal dominant, G2P) PMID:36751037; supportive (autosomal dominant, Orphanet) PMID:36751037
